Curated Gene Ontology annotations of one organism
Evidence codes: ISS sequence or structural similarity

host cell Golgi membrane (cellular component, GO:0044178)
- GP (Envelopment polyprotein): located in, ISS

host cell endoplasmic reticulum membrane (cellular component, GO:0044167)
- GP: located in, ISS

host cell mitochondrion (cellular component, GO:0033650)
- GP: located in, ISS

host cell surface (cellular component, GO:0044228)
- GP: located in, ISS

virion membrane (cellular component, GO:0055036)
- GP: located in, ISS

Organism: Orthohantavirus prospectense
